cataract, alopecia, oral mucosal disorder, and psoriasis-like syndrome
Mus musculus, Alliance of Genome Resources disease annotations

A syndrome characterized by early-onset lens cataract, generalized nonscarring alopecia, oral mucosal disorder, and severe psoriasiform skin lesions affecting the scalp, facial, inguinal region, buttocks and lower extremities that has material basis in compound heterozygous mutation in the MBTPS1 gene on chromosome 1p21.

Identifier: DOID:0070789
Synonyms: CAOP; CAOP syndrome
Parent terms: is a autosomal recessive disease; is a syndrome
Evidence codes: IEA electronic annotation

Associated genes (1):
- Mbtps1 (membrane-bound transcription factor peptidase, site 1): implicated via orthology, IEA based on MBTPS1 (Hsa)
